Set: ige
Species: Homo sapiens
Database: Harmonizome dataset GeneRIF Biological Term Annotations
Set type: biological term
Association: gene-biological term associations from literature-supported statements describing functions of genes
Measurement: association by literature curation

Genes (134):
SLC12A5 EMSY FLG GRB2 ME2 CCL1 COL17A1 FCER1G IL18 CHIA HAVCR1 STAT3 RNASE3 IRAK4 IL5RA SYK PTPRC ITGB3 CD70 FOXP3 HSP90B1 AICDA TBX21 FPR1 TYMP
CSF2 SOCS1 CTLA4 DOCK8 NFKB1 TGFBR1 VEGFA CCL11 SFTPD IL17A PTGS2 GATA3 SOCS3 FYN C3 IL21 LILRB5 IFNG GABRB3 STX4 CD27 CCR2 MYLK CCL17 NPSR1
PDGFA CMA1 FCER1A ICAM1 KLK3 LRRC32 IL10 MUC16 IGHE ADRB2 TPSAB1 ADAM15 TLR4 STAT1 MIR21 BTNL2 YWHAE CXCL11 DPP10 RUNX1 FCER2 MUC1 CD55 NOD1 IL25
ZAP70 S1PR1 PHB1 IL5 HLA-DQB1 HP MS4A1 CXCL10 INPP5D ADORA2B IL12B CD14 TSLP IL13 TGFBR2 CD40 TAP1 CCL22 IL6 GPHN CCR3 IL4R PFN1 IGES IRS2
RPLP2 CCL18 CR2 KCNJ10 IFNGR1 NOS1 HOXC4 DCANP1 TPM1 EGR1 POU2F1 IL17RB IL21R HLA-C TLR9 CCL26 ADAM28 IL13RA1 CD2AP AREG TGFB1 TNF ADAM33 DNMT1 TYK2
SPINK5 IL4 TLR2 VDR STAT6 CD19 DST MS4A2 IL15
